Organism: Arabidopsis thaliana
Source: AGRIS AtRegNet

Confirmed direct targets, PMID 25533953 (1):
- PHB (Homeobox-leucine zipper family protein / lipid-binding START domain-containing protein)

Transcription factor: ZF2 (AT3G19580)
